GO term: protein auto-ADP-ribosylation
Species: Danio rerio
Database: Gene Ontology annotations
Description: The ADP-ribosylation by a protein of one or more of its own amino acid residues, or residues on an identical protein.
Identifier: GO:0070213
Synonyms: protein amino acid auto-ADP-ribosylation
Parent terms: is a post-translational protein modification
Aspect: biological process
Evidence codes: IBA biological aspect of ancestor; ISS sequence or structural similarity

Genes annotated directly (1):
- parp1 (poly (ADP-ribose) polymerase 1): involved in, ISS

Genes annotated directly: involved in, IBA (4):
tiparp, si:ch73-252i11.1, parp12b, parp12a
